GO term: neuropeptide Y receptor activity
Species: Gallus gallus
Database: Gene Ontology annotations
Description: Combining with neuropeptide Y to initiate a change in cell activity.
Identifier: GO:0004983
Parent terms: is a neuropeptide receptor activity
Child terms with annotated genes: peptide YY receptor activity (3); pancreatic polypeptide receptor activity (2)
Aspect: molecular function
Evidence codes: IEA electronic annotation

Genes annotated directly: enables, IEA (13):
GPR83, GPR83L, LOC100859173, NPY1R, NPY2R, NPY4R2, NPY5R, NPY6R, NPY7R, PRLHR, PRLHR2, PRLHRL, PROKR1
